Set: PMC3500769-srep00875-s3.xls-MYC-Time 4 MYC
Species: Homo sapiens
Database: Enrichr library Rummagene transcription factors
Study: PMC3500769
Set type: gene sets mined from supplementary tables of open-access papers
Resource: https://rummagene.com/

Genes (71):
ABTB3, AP4B1, APP, APPBP2, ARFGEF2, ATP9A, BCAS1, BCAS3, BMP7, BRIP1, CA4, CASQ2, CHCT1, CR2, CSDE1, CYP24A1, DDAH1, DENND2C, DOK5, DSCAM, EYA2, FGF3, GNAS, HEATR6, INTS2,
ITPK1, KCND3, NCOA3, NGF, NHLH2, NPEPL1, NTNG1, OLFML3, PARD6B, PDHX, PECAM1, PFDN4, PMEPA1, PPM1D, PPM1E, PREX1, PRMT6, PTPRT, RAD51C, RBM38, RIPOR3, RPS6KB1, RSBN1, RTEL1, SPCS2,
STX16, STX6, SUCO, SULF2, SYT6, TBX2, TBX4, TEX14, TRHDE, TRIM33, TRIM37, TTC6, TUBD1, USP32, USP6, VAV3, VMP1, ZBP1, ZFHX3, ZMYND8, ZNF217
